Gene class: Pituitary gland - Fibroblasts (cell type enriched in tissue)
Species: Homo sapiens
Database: Human Protein Atlas

Genes (116):
PRKG1, UBL4B, PDGFRA, TNN, BMP5, SLC6A13, ITGA11, SEMA3C, MFAP4, ALX3, NR2F2, TCF21, ENPP6, PCOLCE, SLC6A1, CDH13, LTBP4, ZIC3, PPP1R14A, HSPB6, PLA2G4A, SPARC, BGN, SCN4B, OLFML3,
OMD, LTBP1, EXOC3L4, PRCD, ECM1, ASPN, ANO1, ZNF423, ITGA8, GASK1A, CPED1, ABCC9, INMT, CYGB, NGFR, GUCY1A1, C1QTNF7, NPY5R, TMEM200B, TMEM119, GLI1, SLC30A3, CDC42EP5, GSTM5, PEAR1,
EBF1, EFHD1, MAMDC2, LUM, BAMBI, FBLN1, TIMP2, SCN7A, TAGLN, ADAMTS15, PCDH18, PAX9, ANTXR2, DAPK2, CD248, FMO1, UACA, CEMIP, COLEC11, CLDN11, IRX6, FHL2, F10, NPY1R, ITIH2,
REM1, FMOD, SLC24A3, CDK15, IRAG1, CPQ, CLSTN2, OGN, MN1, ADGRD1, TMEM132C, IGFBP7, LAMC3, ENPEP, TGFBI, SLC7A3, FOXF2, FXYD1, MMP2, SPON2, COL13A1, PKDCC, IGFBP5, VSTM4, COL3A1,
VIT, ADGRA2, LRRC17, RASSF2, GLT8D2, NR2F1, CPXM1, FOXC1, C8orf34, DCN, GPX8, THSD7B, TFAP2B, TMEM26, OLFML1, CBLN4
